Organism: Mus musculus
Source: MSigDB 2026.2.Mm, Mammalian Phenotype Ontology

Members (46):
- Zbtb16 (zinc finger and BTB domain containing 16)
- Nxn (nucleoredoxin)
- Adamts2 (ADAM metallopeptidase with thrombospondin type 1 motif 2)
- Tapt1 (transmembrane anterior posterior transformation 1)
- Gli3 (GLI-Kruppel family member GLI3)
- Bmp4 (bone morphogenetic protein 4)
- Dvl3 (dishevelled segment polarity protein 3)
- Gsk3b (glycogen synthase kinase 3 beta)
- Gpc3 (glypican 3)
- Pcsk5 (proprotein convertase subtilisin/kexin type 5)
- Sh3pxd2a (SH3 and PX domains 2A)
- Lmna (lamin A)
- Smarcad1 (SNF2 related chromatin remodeling ATPase with DExD box 1)
- Sox11 (SRY (sex determining region Y)-box 11)
- Sema3a (sema domain, immunoglobulin domain (Ig), short basic domain, secreted, (semaphorin) 3A)
- Hoxc9 (homeobox C9)
- Crebbp (CREB binding protein)
- Hoxc8 (homeobox C8)
- Sh3pxd2b (SH3 and PX domains 2B)
- Ptch1 (patched 1)
- Six1 (sine oculis-related homeobox 1)
- Kat2a (K(lysine) acetyltransferase 2A)
- Dvl2 (dishevelled segment polarity protein 2)
- Fgfr2 (fibroblast growth factor receptor 2)
- Zeb1 (zinc finger E-box binding homeobox 1)
- Sp3 (trans-acting transcription factor 3)
- Bmp7 (bone morphogenetic protein 7)
- Dppa4 (developmental pluripotency associated 4)
- Lncpint (long non-protein coding RNA, Trp53 induced transcript)
- Hoxa10 (homeobox A10)
- Efemp1 (epidermal growth factor-containing fibulin-like extracellular matrix protein 1)
- Runx2 (runt related transcription factor 2)
- Tbx1 (T-box 1)
- Hoxc4 (homeobox C4)
- Tgfb2 (transforming growth factor, beta 2)
- Chuk (conserved helix-loop-helix ubiquitous kinase)
- Col27a1 (collagen, type XXVII, alpha 1)
- Flna (filamin, alpha)
- Bmp5 (bone morphogenetic protein 5)
- Kif7 (kinesin family member 7)
- Foxc1 (forkhead box C1)
- Vangl2 (VANGL planar cell polarity 2)
- Igf2 (insulin-like growth factor 2)
- Pkdcc (protein kinase domain containing, cytoplasmic)
- Irf6 (interferon regulatory factor 6)
- Sox9 (SRY (sex determining region Y)-box 9)

Gene set: MP_ABNORMAL_XIPHOID_PROCESS_MORPHOLOGY
any structural anomaly of the caudal tip of the sternum
Exact source: MP:0000159
